# CCGGUUC

Organism: Homo sapiens
Source: miEAA, miRBase Seed family mature

microRNAs (1):
- hsa-miR-671-3p
